PMC10315050-12920 2023 1588 MOESM2 ESM.pdf-12-SKOR1 SKOR1
Homo sapiens, Enrichr library Rummagene transcription factors

Study: PMC10315050
Set type: gene sets mined from supplementary tables of open-access papers
Resource: https://rummagene.com/

Genes (35):
- CHRNA3 (cholinergic receptor nicotinic alpha 3 subunit)
- PSTPIP1 (proline-serine-threonine phosphatase interacting protein 1)
- BAIAP3 (BAI1 associated protein 3)
- ALPK3 (alpha kinase 3)
- VWA3A (von Willebrand factor A domain containing 3A)
- IMP3 (IMP U3 small nucleolar ribonucleoprotein 3)
- SEMA4B (semaphorin 4B)
- CSK (C-terminal Src kinase)
- ATF7IP2 (activating transcription factor 7 interacting protein 2)
- COX5A (cytochrome c oxidase subunit 5A)
- MINAR1 (membrane integral NOTCH2 associated receptor 1)
- ERI2 (ERI1 exoribonuclease family member 2)
- MFGE8 (milk fat globule EGF and factor V/VIII domain containing)
- USP31 (ubiquitin specific peptidase 31)
- PML (PML nuclear body scaffold)
- CHD2 (chromodomain helicase DNA binding protein 2)
- TEKT5 (tektin 5)
- VPS33B (VPS33B late endosome and lysosome associated)
- TSC2 (TSC complex subunit 2)
- AP3B2 (adaptor related protein complex 3 subunit beta 2)
- DNAH3 (dynein axonemal heavy chain 3)
- GTF3C1 (general transcription factor IIIC subunit 1)
- CLEC16A (C-type lectin domain containing 16A)
- RCCD1 (RCC1 domain containing 1)
- MAPK8IP3 (mitogen-activated protein kinase 8 interacting protein 3)
- TMEM202 (transmembrane protein 202)
- BFAR (bifunctional apoptosis regulator)
- SLC28A1 (solute carrier family 28 member 1)
- CLK3 (CDC like kinase 3)
- PEAK1 (pseudopodium enriched atypical kinase 1)
- ACAN (aggrecan)
- CSPG4 (chondroitin sulfate proteoglycan 4)
- IL16 (interleukin 16)
- DNAJA4 (DnaJ heat shock protein family (Hsp40) member A4)
- CIITA (class II major histocompatibility complex transactivator)
